dimethylallyl diphosphate metabolic process
Aspergillus nidulans FGSC A4, Gene Ontology annotations

The chemical reactions and pathways involving dimethylallyl diphosphate.

Identifier: GO:0050993
Synonyms: dimethylallyl diphosphate metabolism; dimethylallyl pyrophosphate metabolic process; dimethylallyl pyrophosphate metabolism; DPP metabolic process; DPP metabolism
Parent terms: is a phospholipid metabolic process
Child terms with annotated genes: trans, trans-farnesyl diphosphate biosynthetic process (3); dimethylallyl diphosphate biosynthetic process (1)
Aspect: biological process
Evidence codes: IEA electronic annotation

Genes annotated directly (1):
- idi1 (isopentenyl-diphosphate delta-isomerase IDI1): involved in, IEA

Further genes annotated to more specific terms (2):
- erg20 (bifunctional (2E,6E)-farnesyl diphosphate synthase/dimethylallyltranstransferase)
- ANIA_10340 (trans-hexaprenyltranstransferase)
